GO term: closure of optic fissure
Species: Mus musculus
Database: Gene Ontology annotations
Description: The closure of the temporary ventral gap in the optic cup that contributes to its shaping.
Identifier: GO:0061386
Parent terms: is a morphogenesis of an epithelial sheet; part of optic cup morphogenesis involved in camera-type eye development
Aspect: biological process
Evidence codes: IMP mutant phenotype

Genes annotated directly (2):
- Phactr4 (phosphatase and actin regulator 4): involved in, IMP PMID:17609112
- Sox11 (SRY (sex determining region Y)-box 11): involved in, IMP PMID:18423449
